anatomical structure maturation
Homo sapiens, Harmonizome dataset GO Biological Process Annotations 2015

A developmental process, independent of morphogenetic (shape) change, that is required for an anatomical structure to attain its fully functional state. (Gene Ontology, GO_0071695)

Link: http://amigo.geneontology.org/amigo/term/GO:0071695
Set type: biological process

Genes (23):
FGFR3 RECK GRIN1 CDK5R2 CDH5 DDIT3 ANKRD17 ERCC2 CEND1 DAG1 MMP2 CDK5R1 RET ARCN1 CACNA1A GATA3 ALDH1A2 S1PR1 PAX2 LYL1 GH1 RBPJ ACVRL1
